microRNA set: KLF4
Species: Homo sapiens
Database: miEAA, miRTarBase mature

microRNAs (26):
hsa-miR-103a-3p, hsa-miR-107, hsa-miR-10b-5p, hsa-miR-124-3p, hsa-miR-128-3p, hsa-miR-130a-3p, hsa-miR-135a-5p, hsa-miR-135b-5p, hsa-miR-137-3p, hsa-miR-145-5p, hsa-miR-152-3p, hsa-miR-15a-5p, hsa-miR-206, hsa-miR-25-3p, hsa-miR-29a-3p, hsa-miR-29c-3p, hsa-miR-30b-5p, hsa-miR-32-5p, hsa-miR-335-5p, hsa-miR-34a-5p, hsa-miR-367-3p, hsa-miR-375-3p, hsa-miR-624-3p, hsa-miR-663a, hsa-miR-7-5p,
hsa-miR-92a-3p
